Leigh Syndrome
Mus musculus, SMPDB, Enrichment Map gene sets

Identifier: SMP0000196
Note: members projected from human orthologs

Genes (21):
Glo1 Acaca Pklr Acyp1 Acat1 Acot12 Dld Mdh1 Acss2 Pcx Pck1 Ldha Pdha1 Hagh Me1 Pdhb Ldhd Akr1b1 Aldh2 Dlat Grhpr
